Organism: Homo sapiens
Source: HGNC gene groups

Members (8):
BAZ1B, DDX21, DEK, ERCC6, MYBBP1A, MYO1C, SF3B1, SMARCA5

Gene group: B-WICH chromatin-remodelling complex subunits
The chromatin-remodelling complex B-WICH specifically activates RNA polymerase III transcription of the 5S rRNA and 7SL genes. References: PMID:25883140, PMID:21559432, PMID:21326359.
Identifier: HGNC group 1787
Parent terms: subgroup of ISWI complexes
